SPIB (Spi-B transcription factor)
Homo sapiens, ChEA3 tissue library, other lower GI

Content: genes co-expressed with the factor in samples of this tissue

Co-expressed genes (300):
PSD4, TAOK3, SH2D3A, ALDH16A1, AC073065.3, MPST, TRIM72, ANAPC16, BPNT1, GPR35, SNX22, CIITA, AC110926.4, C15orf40, MTATP6P1, METTL21A, HDHD3, MOGAT3, PEX26, GPR12, CNR2, DAPK2, ANKLE2, PIDD1, MTRNR2L4,
TSLIG3C, CD79B, ZPR1, DPP9, P2RX5-TAX1BP3, FCRL2, C5AR2, RASEF, ORC6, SYAP1, TLCD2, STAP2, CDK11A, CTRC, TBC1D10B, LRRC75B, SPIRE2, SLC35E3, AGPAT2, ANKRD11, TBX6, GALE, GP2, LRRFIP1, UPF2,
PCDH11X, VPS53, GOSR1, CEP104, PHACTR4, PCYT2, PRELID1, ZNF556, SIRT7, FEM1A, HAGH, ECI1, HSH2D, MAP3K11, PGPEP1, P2RX4, AGMO, SPG7, ZNF688, KRT77, CICP27, IL12RB1, IHO1, GIGYF2, SLC35E1,
MS4A1, GATD1, DUSP28, EPN1, TMPRSS3, PRR5, HNRNPM, ZRSR2, HLA-DQB1, INF2, TRIM73, STPG1, MTND2P28, RP5-1187M17.10, SLC25A45, TMEM40, NUB1, RASGRP3, CBFA2T2, BDH1, TIPE1, ARHGAP8, GDPGP1, AP1M1, ATP1A4,
LINC03042, WHAMM, NDUFB1, ZNF791, LLGL2, DYNC2I1, UNC93B1, FCSK, YIPF4, TONSL, CDK11B, SPPL2B, CNKSR1, LTBR, FAAH, AC069542.1, ELOCP33, METTL2B, DNASE1L3, TCL1A, GBP1P1, COMTD1, ZNF101, SMARCA4, NR6A1,
SCAND2P, RALY, LRTOMT, GGA1, FDCSP, CIMIP2A, RP11-566K19.12, TNFRSF9, TMEM156, POLR2J3, FCRL4, DOC2A, SERINC2, CA5A, HINFP, GALM, RABL6, CD3D, SLC36A2, BAIAP2L2, CHST12, GCC1, PAK1, SACK1F, EZR,
TMEM105, PI4KB, DAND5, SLAMF6, NANOG, NUGGC, PRRG3, TMEM88, SH2D6, POMGNT1, UQCRHL, CD19, FAM110D, CACNA1A, GEMIN6, MAP2K2, SLC52A1, ZNF774, LIPH, AC004019.10, CCL14, MEFV, LAD1, RASSF7, HSPA4L,
LY9, HEBP2, LARP1B, ADGRD2, PPP1R13L, SGK3, SEPTIN12, ZBTB8B, TCF7, CC2D1A, NEK8, MARVELD3, CCL16, HOOK2, RP11-192H23.4, BICDL2, RAB11FIP4, CFAP251, RHOH, MPHOSPH8, MGC2752, DDX27, MORN3, BRI3, CWC25,
CLPTM1L, CCDC88C, MRI1, HMGB1P5, FTLP6, ZDHHC24, ZNF383, MTCO2P12, CMB9-22P13.1, DYNC1I2, DNMT1, PKP3, BEND2, PNPT1, NEK5, CFAP97D1, NIBAN3, FOXH1, DEGS2, CCR4, MTO1, ANKRD9, KLHDC4, KCNJ3, FBXW10,
ZC3H12D, DNAJC7, RP11-229P13.2, BCL2L14, CR2, TMC6, CASZ1, DYNC2I2, ARHGEF35, ZNF8, TNFSF10, HDAC1, TJP3, CASP6, AACS, PECR, GMFG, RHBG, GIMAP7, ZMYND8, LDLRAD2, TLCD3B, SYNGR2, MEMO1, KCNJ5,
NRDE2, SPN, RP11-570L14.1, OPA3, FBXW4, NAPRT, CHAF1B, CNDP1, PNPLA1, PLIN5, NPIPB3, IKZF3, PTPN6, BTBD7P1, CCDC88B, E2F3P2, KCNG4, CD79A, TTYH1, TRAPPC5, FAM221A, RAD9A, TNFSF15, MB, BAIAP3,
TSPAN1, MAGI1, CPTP, ACBD4, MAFF, MAP7, BRD4, HRK, ID1, GCNA, ATCAY, RGS14, BCL2L15, LIN52, DNAAF1, DNM2, CD200, FMO3, CWF19L2, CMTM7, SEC14L2, ZNF70, RAB4B, NUDT17, TMC5
